CREM 20920259 ChIP-Seq GC1-SPG Mouse (part 1 of 2)
Mus musculus, Enrichr library ChEA 2022

Study: PMID:20920259
Set type: target genes near binding peaks of a transcription factor in ChIP experiments
Resource: https://maayanlab.cloud/chea3/

Genes (4643):
Epb41l3, Slc22a15, Kras, Foxd1, Laptm4b, Napg, Cul1, Tfrc, Nat10, Ddrgk1, Cisd2, Rps14, Sec23a, Evl, St6galnac2, Ciapin1, Lhx5, Maz, Casc3, Max, Tpk1, Ttc12, Aspscr1, Znrf4, Prdm2,
Acbd4, Pmpca, Cdca4, Hnrnpm, Adpgk, Nedd1, Tmem184b, Mios, Pdcd6ip, Heatr3, Oplah, Casp8ap2, Akt1s1, Stard7, Pnn, Ccdc30, Rundc3a, Lrrfip2, Ypel1, Sorbs3, Olfm2, Rap1gds1, Gtf3c2, Cnot3, Trpv2,
Ube2d2a, Safb, Smad4, Mapkapk2, Txn2, Hsf1, Rpl41, Mapk7, Phip, Sdk1, Jag2, Dctn3, Sdcbp, Amn1, Slmap, Acr, Lrguk, Chd3, Cirbp, Malt1, Sephs2, Nup88, Elovl7, Spred3, Cep63,
Magi2, Rpsa, Ccni, Klf11, Wdr5, Epb41l5, Fhdc1, Gfra4, Samd8, Wbp11, Hnrnpa3, Cask, Nadk, Sys1, Cdnf, Spred1, Dok5, Camsap1, Mlxip, Penk, Tcf25, Vrk3, Clstn3, B4galnt4, Sntb2,
Zc3h18, Gtpbp2, Stk31, Cd2ap, Adat1, Etnk2, Stat3, Fbxo46, Pigs, Sar1a, Rbbp4, Atp1a3, Pacs1, Prkacb, St7l, Mospd3, Tmtc4, Tekt5, Arl8b, Slc25a41, Cog8, Ehmt1, Ccdc138, Rgma, Smad1,
Dedd, Fat1, Chka, Nr4a2, Neu1, Snrnp200, Stard3nl, Bcas2, Srgap1, Spink4, Slc7a6os, Ythdf1, Metap2, Zranb3, Snx14, Inca1, Mri1, Lsm6, Taf13, Taf7, Ostc, Gnai3, Lzts2, Rnf169, Ldhc,
Timm17b, Gclc, Gadl1, Nup50, Snrpd3, Slc12a7, Pa2g4, Pramel12, Cyp46a1, Hbs1l, Rfc2, Uba5, Rrp12, Epc2, S1pr4, Gns, Rbm7, Rnf114, Egr4, Set, Foxj1, Bmi1, Rpl13a, Odc1, Mrps12,
Akap8l, Ppox, Ndufb6, Ube2q2, Senp1, Uchl3, Gclm, Ubqln4, Wdr47, Mbd2, Rfx7, Psip1, Smc6, Ap2a1, Dnaja3, Nptxr, Camk2n2, Dmrta2, B9d2, Ndufc1, Tmbim6, Tjap1, Pard6a, Afap1l1, Mrm1,
Ubxn7, Hnrnpab, Rab11fip2, Dvl1, Pex13, Fkbp15, Tmx4, Becn1, Ube4a, Tmed8, Cacna1a, Sox12, Ift172, Dnajc1, Brwd1, Lclat1, Slc35b1, Pdf, Agbl3, R3hdm1, Pkd1, Creld2, Ccdc9, Atf2, Kcnj9,
Zcchc9, Rprd2, Avl9, Ccdc150, Nudt18, Fgd6, Sucla2, Slc33a1, Cacnb1, Ggps1, B3galt5, Fcf1, Itpkb, Gpr180, Atxn7l1, Glyctk, Fbxw5, Ndufb10, Klc3, Pkig, Bag3, Usp1, Sec24c, Tubb2a, Stim2,
Krtcap3, Ncaph2, Ddx49, Ropn1, Med25, Hif1a, Slc61a1, Cxxc5, Klhdc4, Arpc5l, Ivns1abp, Slc39a6, Prpf38b, Ap3m2, B4galt7, Ap1m1, Cotl1, Vamp3, Dpy30, Fam174a, Cfap263, Ptk2, Cdc42se2, Arl1, Tspyl4,
Btbd2, Lrrc46, Slc25a16, Epha2, Eif4g1, Surf4, Celsr3, Rpl27, Ranbp6, Hook3, Rps5, Hmgxb3, Tpcn1, Prkar1a, Mrpl37, Ctdp1, Atp11a, Mlf2, Faf1, Usp38, Pomc, Gpr62, Tmem161b, Serinc5, Lmbr1,
Gmfb, Clptm1, Fbxo6, Hmgb1, Cdk10, Cenpi, Opa3, Laptm4a, Lrrc8b, Sp2, Cxadr, Pofut2, Eif2s2, Rap2a, Ccne1, Icmt, Thada, Tspyl1, Pdgfa, Hipk1, Tmem222, Dlk1, Rnf38, Rps6kb1, Dstyk,
Donson, Supt5, Inpp5b, Mad2l2, Slc39a10, Nucks1, Eya3, Sycp2, Spata2l, Mllt1, Cnr1, Psma3, Leo1, Mef2d, Actg1, Cox5b, Sptlc2, Rps4l, Kpna4, Uspl1, Tmem42, Grm7, Mef2a, Cdadc1, Cry2,
Crls1, Arhgap29, Eif4a1, Rhou, Gkap1, Psmd13, Wasf3, Znrf2, Foxk1, Bola3, Pom121l2, Chrm4, Tmem175, Plk2, Gtpbp10, Aurkb, Cdan1, Phf13, Rbm4b, Rps27, Eif5a, Pigx, Slc1a5, Ube2u, Wdhd1,
Ppp6c, Pcmt1, Ppp2r2a, Bend3, Med14, Lta4h, Rasa1, Adam10, Txlna, Ydjc, Entpd4, Lss, Nat9, Copb2, Eif5, Mrpl39, Hspa9, Oat, Spcs1, Miip, Stab2, Mdn1, Actr3, Cd47, Phc1,
Shb, Farsb, Kdm4d, Nup153, Foxo3, Nfkbid, Manbal, Nudcd3, Hexb, Psmb5, Rab1b, Ift20, Riok1, Nherf1, Crebbp, Arfgap1, Arf5, Krr1, Tfb2m, Vash1, Dpp10, Krtdap, Fos, Csde1, Kif21a,
Kcnn2, Ube2j1, Nxf1, Slc25a32, Churc1, Atf6b, Otub2, Itsn1, Il3ra, Usp10, Pak2, Nppc, Rnpepl1, Lsm12, Ovol1, Il1rapl1, Spcs2, Mon1b, P2rx2, Lpp, Glcci1, Otx1, Usp39, Fancc, Ercc4,
Ltbp4, Pdpk1, Dync1li1, Otud7b, Csnk1g2, Trim28, Chst12, Fabp3, Mkks, Wsb1, Dnajc10, Mrpl47, Dlx6, Gtf2ird2, Tmem109, Nans, Gan, Mdc1, Filip1l, Trip12, Rpgrip1l, Errfi1, Chmp1b, Srrt, Samd4b,
Vash2, Yeats2, Rtn1, Gpr160, Fkbp1a, Slc39a13, Asb7, Anapc2, Haus6, Eid2, Ywhah, Lrrc41, Nudt3, Ptbp1, Ube2g2, Tasp1, Armc6, Ndc80, Tmem184c, Trmt112, Stk39, Elavl1, Fdxacb1, Ppara, Ttll8,
Scaf1, Abcg2, Aurkaip1, Commd3, Cc2d1b, Slc25a26, Acbd3, Fau, Dmtf1, Wdr93, Xrn2, Ftmt, Vps4b, Ctnnb1, Wdr4, Ywhaz, Zbtb9, Tmem9b, Hp1bp3, Man1c1, Nlk, Ablim3, Rnf44, Ik, Hectd1,
Tbc1d1, Eml5, Rsl1d1, Mpzl1, Baz1a, Aasdhppt, Unk, Magi3, Spata7, Chd1l, Cacng4, Dock4, Ppp2r5c, Lias, Insig1, Dek, Slk, Ppm1l, Rpl22, Vps37b, Pop4, Dvl2, Ccdc28a, Tdrkh, Cebpz,
Foxred1, Grk6, Tom1l2, Gmeb2, Xirp1, Inpp1, Plxnd1, Rnf130, Phospho2, Tbc1d13, Vps26a, Sertad3, Mkrn1, Epha4, Nsmaf, Guk1, Gtf2a1, Vcl, Ogfod2, Pdxdc1, Edf1, Irs2, Sf3b1, Ppp2r2d, Sp9,
Josd2, Dmrt3, Atf4, Fbxo42, Vapb, Cox7a2, Exosc9, Sacm1l, Leprotl1, Eif4g2, Zfhx2, Camk2d, Bcl7a, Per2, Chrna5, Traip, Fnbp1l, Pias2, Pcgf6, Pth2, Nup35, Smc4, Prr7, Fzd3, Sass6,
Rftn1, Etv3, N4bp1, Siae, Cfl2, B3gnt9, Nadsyn1, Lrrc1, Hacl2, Racgap1, Trim62, Fkbpl, Elavl4, Cep72, Stx18, Atr, Mmab, Pla2g6, Isl2, Boll, Rnf20, Cecr2, Pld3, Spryd3, Tardbp, Hnrnpul1,
Ift57, Tank, Kpna6, Cbr4, Fdxr, Sbno1, Qsox1, Epcam, Rft1, Usp9x, Harbi1, Cdc37l1, Mgat1, Txnrd3, Cdkn2aip, Tsc22d1, Pcnt, Zfand2a, Cdc37, Zbtb5, Yars2, Cnnm4, Wdr18, Anp32b, Zcchc8,
Pfkfb2, Me2, Naf1, Skil, Eaf2, Golga3, Ndufa8, Psmd3, Pafah2, Wars2, Lmtk2, Pank2, Dusp3, Spast, Ribc2, Htt, Adck5, Hace1, Dock9, Dgcr6, Tmem50a, Tpr, Evi5, Wdr48, Ubr5,
Xpo6, Dnajc5, Rwdd1, Msi2, Nsl1, Cnksr3, Bard1, Naca, Yeats4, Diablo, Prkar2a, Ado, Marcksl1, Bicd2, Txndc16, Sf1, Pcbp4, Sh3bp5, Eya2, Lyrm4, Rgmb, Gtf2e1, Pdia3, Zfp69, Wdr1,
Tnp1, Ing4, Stac2, Cbll1, Tmem192, Scarb1, Tdrd3, Ptpn23, Sult2b1, Eeig1, Cbx8, Psmb2, Nars2, Bcs1l, Cdv3, Cds2, Ythdc1, Rnf149, Me1, Tcf12, Son, Btbd10, Adk, Ccnl2, Fam72a, Eps15,
Ptpn13, Prss23, Idi1, Gstz1, Mib2, Epc1, Fastk, Slc11a2, Tssk2, Fbxl14, Tektl1, Pax2, Gmppb, Ubxn6, Rnf6, Derl3, Usp48, Eftud2, Vps37c, Rcor1, Tmem123, Znfx1, Mfn2, Sack1h, Phc2,
Rrm1, Dhx33, Bdh1, Dcaf7, Trim39, Cnot6l, Ears2, Aplf, Ppp1r15b, Sec24a, Ddx19a, Fnip1, Top1, Tmub2, Rps9, Lyar, Mrpl17, Rab3gap1, Ctcf, Rgl2, Ppp2r3a, Gss, Wwc2, Gnb1, Lrrc3,
Cep78, Akap1, Snrpa, Id1, Mael, Pikfyve, Elmod2, Fbxl17, Gpr135, Comp, Acsl3, Klhl28, Hnrnpc, Mmaa, Rassf1, Atad2, Ddx10, Mtmr10, Ubac2, Foxj3, Krcc1, Fancd2, Gipc2, Ap3d1, Allc,
Tulp4, Trafd1, Ddx55, Rragc, Sema4g, Psmb4, Fbxl20, Kdm5b, Eif3i, Hmgcr, Nop58, Mto1, Eef1b2, Egf, Rpn1, Btbd7, Cenpn, Mprip, Sgpp2, Rnf220, Rsbn1l, Tm9sf3, Pgbd1, Vgf, Bcl2l1,
Tbc1d10a, Slc16a7, Pwp1, Slc35a3, Akap12, Ube4b, Slc26a2, Mta2, Pigg, Mlh1, Prkcz, Tmem53, Jrk, Egln2, Mtpn, St6galnac6, Actrt2, Ncoa7, Polg, Arfip2, Por, Mybl2, Dbndd2, Stx2, Agbl5, Letm2,
Nploc4, Pdia6, Fbxo9, Chd4, Gorasp2, Ppp1r3d, Cetn3, Hcfc2, Taf5, Traf2, Aatf, Llgl2, Ccnf, Rps26, Xrn1, Snrpb2, Rhoa, Fabp12, Fbxo34, Zfpm1, Stard4, Ube2o, Entpd5, Ncbp1, Zcchc17,
Acat1, Cfdp1, Arl3, Dpf1, Wrn, Umps, Dazl, Tbc1d7, Cadm1, Rpl24, Ttyh3, Wnt5b, Pik3r3, Mzf1, Cep70, Med19, Casp2, Txnl4b, Mcm9, Slc35b3, Mapk8ip1, Ppp4r4, Mdm2, Dlgap4, Kcng3,
B3gnt6, Pik3c2a, Nfyc, Tapt1, Gjc1, Rsf1, Ppp2r5e, G3bp2, Mib1, Ubtd2, Huwe1, Msrb3, Atm, Lats2, Nfyb, Ncstn, Taf1, Prrt3, Dmxl1, Gstt2, Prdx2, Dcun1d1, Ndufa6, Cstf3, Ift88,
Ptp4a1, Wnt3a, Cebpg, Ankle2, Fbxo17, Dolk, Dmc1, Spag4, Ift122, Dcun1d4, Cops8, Hook1, Slc7a6, Narf, Marcks, Tpst2, Polr1d, Dpp8, Map2k1, Gosr1, Golga2, Polr2c, Adrb1, Senp6, Zfpl1,
Tpm2, Ankrd42, Ubtf, Xpo1, Caly, Zscan21, Bnip3l, Actr1a, Dcaf11, Myl6, Fbxo4, Ints6, Rpl14, Ogg1, Ddx21, Coro7, Usp31, Mrpl2, Plekhh2, Rps7, Gpr176, Utp14a, Psmd7, Ldlrad3, Stk38l,
Chkb, Ehd1, Grip1, Gm2a, Nmd3, G3bp1, Tcof1, Itch, Sgta, Ift140, Setbp1, Dok4, Rufy2, Dguok, Trappc10, Rusc2, Psmg4, Lmtk3, Tmem39a, Pcna, Fmc1, Nr1h2, Tnfaip2, Wdr59, Ncapd2,
Inpp4a, Fxr2, Mtx1, Syce2, Hs3st3a1, Lztfl1, Kremen1, Pdzd8, Rnf126, Pmf1, Wdr90, Nol4, Ubqln1, Pde7a, Fanci, Hspa5, Hs2st1, Rnh1, Tmem14c, Erc1, Ank3, Grwd1, Prkx, Mrfap1, Scaper,
Brd7, Mnt, Tmem86a, Chordc1, Ipmk, Arf1, Lemd3, Sec24b, Atg9b, Gnai2, Prm1, Zmat2, Tlk1, Cdkn3, Stoml2, Tead1, Wipi1, Ndufaf2, Cox6c, Polh, Atp6v1a, Smarcb1, Grb10, Lmbr1l, Ddx27,
Lin9, Tjp1, Hyls1, Ppp4r2, Pkn3, Ccdc134, Hnrnpl, Rab11fip4, Cdc6, Srrm1, Rpl37a, Topors, Pcgf5, Ncoa2, Brd3, Alkbh2, Psmd12, Ppp1r12a, Zmynd19, Ptprr, Slc12a6, Ssbp3, Akap13, Sf3b5, Grik3,
Prkaca, Pisd, Tmem170b, Dcun1d3, Tmem107, Dlec1, Grpel2, Morf4l2, Golt1b, Nf1, Ankhd1, Xpc, Ube2q1, Rpl10a, Clip2, Mkrn2, Idh3b, Jak1, Limd2, Necap2, Baz2a, Serinc3, Sall2, Srd5a1, B4galnt2,
Spint2, Snx3, Ccnt1, Setx, Bms1, Birc6, Ctdspl2, Cdc14a, Yod1, Psd, Dnajc14, Lrig2, Chchd6, Rbx1, Mapk8ip2, Myh10, Cds1, Ccna2, Bcl11a, Arih2, Hoxd8, Gca, Abhd2, Ensa, Ocel1,
Znrf1, Ndufaf3, Aaas, Sqle, Kdm2b, Gabrd, Dnajc16, Plxna1, Hspa4l, Zwilch, Gar1, Pmepa1, Pmvk, Slc35e1, Nkx2-3, Rell1, Pxk, Rad51, Xrcc2, Mis12, Lrsam1, Dnajc9, Cherp, Mrpl14, Eif6, Tsc1,
Nup214, Nptx2, Sp5, Shcbp1, Impact, Nhlrc2, Zfc3h1, Fem1b, Wdr26, Rasef, Amfr, Cdkn2c, C1qtnf4, Tbc1d2, Strn3, Nudt21, Fam53c, Tbc1d12, Rnaseh1, Mks1, Anks3, Clpp, Trib1, Etnk1, Pdcd11,
Ccdc61, Pcca, Gdf15, Wdr75, Ppp1r2, Ppard, Rab8b, Klhdc2, Zzz3, Asxl2, Ugp2, Zmym4, Apbb3, Nufip2, Htra1, Uhrf1, Odf2, Map3k2, Kif22, Atg4c, Cdk9, Pias1, Grhl2, Wdfy3, Chrac1,
Rab4b, Pdia4, Cdh4, Phospho1, Rsbn1, Enox1, Alpi, Pcyt2, Pspc1, Spag7, Ak2, Wdr43, Rrs1, Rrp8, Spata18, Pip5k1c, Tmem65, Ppm1g, Zc3h11a, Efna5, Haus4, Rab8a, Dcaf12, Nrbf2, Ylpm1,
Pelp1, Ufc1, Clta, Psph, Rela, Dync1h1, Parp12, Cbfa2t3, Fam110a, Nova2, Trim17, Aph1b, Rb1, Cbln1, Bub1, Faf2, Slc4a7, Rnf5, Stox1, Usp8, Wtap, Tmem33, Slc38a2, Ppm1a, Gspt1,
Pnpla2, Prok2, Nsg1, Arpc1b, Npm1, Eif4b, Mrpl4, Nomo1, Adam15, Lsg1, Tmem60, Cmpk1, Elfn2, Arid1a, B4galt2, Nt5dc1, Psen1, Nkx2-6, Map3k1, Rhobtb1, Pgm2l1, Cpsf2, Suz12, Exosc10, Tmem59l,
Chrna1, Nol10, Chmp6, Ewsr1, Ppme1, Cct7, Tbc1d15, Slc38a9, Hormad1, Osgepl1, Med22, Dpy19l4, Rhbdd1, Ranbp2, Hmbs, Clpb, Pja2, Gipc1, Ripk4, Mif, Rap1b, Puf60, Osbpl2, Mipep, Preb,
Tubb6, Foxg1, Ddx1, Klhl9, Rab23, Rfc4, Rasa2, Smu1, Phf20l1, Smarcd1, Trpc4ap, Sccpdh, Gnb2, Pfdn2, Slc16a1, Casp9, Hs6st3, Arfgap3, Nrip3, Senp2, Atp6v1f, Thoc3, Pik3cg, Gna12, Skap1,
Btf3, Raf1, Ccnl1, Habp4, Cdc34, Topbp1, Dctn2, Herc2, Nsun3, Pawr, Tmsb10, Rabep1, Dnajb6, Trim52, Timm50, Nup107, Lamc1, Rbm28, E2f1, Ercc6, Rb1cc1, Avpi1, Ccnh, Dnaja1, Ddx4,
Ddx52, Dhx36, Urm1, Plekho1, Eif3h, Zmynd10, Creb1, Spen, Spata6, Trim37, Nkx2-4, Kif23, Ttll11, Slc20a1, Trappc5, Fbxl13, Vps13b, Smad2, Ascc3, Tbr1, Dok1, Dis3l2, Hmga1, Bzw1, Stk17b,
Chid1, Rgs19, Chmp7, Qsox2, Brd4, Actb, Gins2, Muc1, Ntan1, Mettl14, Pccb, Ccdc89, Tbl1xr1, Tra2b, Slc7a5, Acad10, Prpf39, Cbx1, Peli2, Coq10a, Vps37a, Pecr, Cdk2, Strn, Ppp1r9b,
Ttf1, Dgcr8, Spdyaos, Ptms, Relb, Galr1, Morc3, Zer1, Sirt1, Taf4b, Trpc1, Rab40c, Slc25a35, Ctbp1, Fignl1, Kbtbd2, Klhl12, Pigv, Pkdrej, Hccs, Map3k14, Npas4, Klhdc10, Fkbp8, Abt1,
Parp6, Orai1, Rgs2, Rerg, Fmn2, Yipf5, Haus2, Tmem50b, Arf4, Ift52, Xbp1, Actr1b, Oxa1l, Tgoln2, Mxd3, Mapk6, Tmem17, Herc4, Gpr156, Hydin, Lactb2, Tomm34, Mthfr, Psme3, Tle2,
Ttc4, Kif27, Scfd1, Ccin, Dlat, Angel2, Bmpr2, Aff3, Glrx2, Kif3a, Usp28, Lin52, Pigm, Krit1, Bri3bp, Ppp4r1, Uba6, Ndfip1, Neurog1, Bcl2l13, Ppp4c, Fnbp4, Rbm39, Ppp3ca, Slc9d1,
Bspry, Rab2b, Srp19, Nr4a1, Bdp1, Rnf157, Dusp28, Mier3, Rplp0, Rpa2, Wdr25, Trip11, Nktr, Yrdc, Acsl1, Smpd4, Tcp1, Tmeff1, Acvr1b, Gpr27, Syn1, Mastl, Pgm3, Cdk8, Cyb561,
P4hb, Taf15, Tmed2, Zic5, Tarbp2, Cox18, Micall1, Fryl, Pnma1, Adra1d, Phf8, Slc4a8, Msl1, Antxrl, Tmem201, Metap1, Pskh1, Pold3, Cenpq, Mphosph10, Kptn, Otud7a, Prpf40b, Tpp2, Atp6ap2,
Ankrd17, Acss2, Dyrk3, Nop2, Timm9, Utp3, Rprd1a, Atp6v0b, Ubc, Ppil4, Dohh, Efr3a, Ica1, Apoo, Nrxn1, Hes3, Stk40, Cnot2, Gpbp1, Jmjd4, Stxbp2, Rfx3, Blzf1, Ap1g1, Phyhipl,
Pak1ip1, Rae1, Ecsit, Rhob, Dand5, Fam53a, Dgkd, Acsf3, Ing5, Ctsl, Klc2, Psmc5, Sf3b4, Mettl13, Ubr4, Hnrnpa2b1, Txnl4a, Nfatc2ip, Jund, Itgb1, Npr1, Ccdc112, Abhd11, Tcfl5, Eif3e,
Tmem11, Rnf141, Zfp36, Lyrm7, Tra2a, Kank1, Zdhhc5, Sh3bgrl3, Mlycd, Rev1, Six5, Med13, Kcmf1, Ugdh, Sclt1, Git1, Brsk2, Nckap1, Aff1, Map4k5, Slc39a7, Cpd, Epb41l4a, Plxnb2, Akap8, Trim33,
Aco2, Brpf3, Polr2e, Dnajc2, Cacybp, Pde4a, Gnl2, Nup160, Zdhhc6, Ubb, Coq5, Ppp1r13b, Sox2, Dnttip2, Zfp3, Katna1, Aacs, Triap1, Uso1, Osgep, Dnajb2, Iqcc, Txndc5, Whrn, Gab1,
Npas3, Rnmt, Calr3, Ywhag, Smg7, Pnrc2, Zbtb17, Gfpt1, Snx20, Lrig1, Rpl35a, Slc25a39, Eri1, Slc43a2, Tnrc6a, Pmm1, Smarcal1, Cox5a, Maea, Slc30a1, St3gal5, Ddhd1, Elmo2, Anapc4, Slc25a38,
C1galt1, Tmem127, Nr1d2, Rpa3, Mycbp, Lman2l, Cdkn2a, Itfg1, Rrn3, Zbtb2, Thrap3, Clptm1l, Atp6v1d, Rbm14, Prrc1, Akap3, Ssr1, B3galt6, Cchcr1, Tcerg1, Eef1a1, Tob2, Asb1, Cyth1, Dgkz,
Txnl1, Cabyr, Tubgcp3, Gls, Alg1, Chpt1, Ddb1, Wdr19, Eif2d, Rnf146, Lrp11, Sap30bp, Plekhb2, Adap1, Rpl31, Rel, Paip1, Gtf3c4, Rab2a, Erh, Med6, Ccnb2, Poldip3, Smad5, Ndfip2,
Ddx5, Mtr, Yif1a, Cenpe, Wbp2nl, Dhx32, Tdrd9, Drap1, Kif14, Idh3a, Zmynd11, Htra2, Fosl1, Aagab, Bcl6b, Pcyt1a, Sh3gl2, Usp43, Cmtm6, Helq, Tmem141, Cenpf, Prmt6, Zfp91, Tfdp2,
Tes, Zfp36l2, Gpbp1l1, Ppwd1, Carm1, Troap, Trmt5, Tmem151b, Mfsd6l, G6pc3, Ncapd3, Trim26, Ift81, Rlim, Ctdsp2, Cplx1, Ncapg, Otud4, Nek1, Elk4, Hectd2, Tiprl, Tfg, Polr3b, Zdhhc7,
Telo2, Galc, Ift38, Dnmt3b, Braf, Cdkn1a, Cntrob, Tmed10, Calm2, Klhdc1, Bsg, Mogs, Mepce, Purb, Nell2, Dbnl, Pag1, Golga5, Tmem116, Wipi2, Hook2, Bmf, Zhx3, Wnt3, U2af2,
Atg16l2, Ptpn1, Mov10, Slc39a11, U2af1l4, Cd320, Dram1, Sepsecs, Fam135a, Rnf7, Dnlz, Ran, Cdkn2b, Zc3h6, Pmm2, Syncrip, Rimklb, Mapk9, Shisa2, Zfp64, Pitpnb, Canx, Cdt1, Pex7, Kdm5a,
Slc16a3, Plekhf2, Phf20, Cyth3, Klf2, Gna13, Pex12, Tomm6, Eif4g3, Rfx4, Bnip2, Atrip, Pgls, Slc25a42, Bcar1, Tom1, Syngr3, Cep120, Dnaja4, Mapk1ip1l, Eif3c, Ahcyl1, Rabggtb, Birc5, Atp6v0a1,
Taf9, Wasf2, Cdc50a, Lrrc20, Hadha, Chchd4, Sap130, Pip4k2b, Agtpbp1, Csnk1d, Nr2f6, Crocc, Mcl1, B3galnt1, Lcorl, Igfbp5, Dld, Samd10, Sbk1, Ccnk, Usp19, Cstf2, Ywhaq, Mmachc, Stmn1,
Snrnp25, Tiparp, Depdc1b, Rps18, Plcd1, Spag9, Lzic, Trim71, Cacna1c, Cdc42, Foxd4, Rps6ka5, Fam76a, Tgif2, Bcl10, Cyld, Mtch2, Ifrd1, Acad9, Nup93, Ankrd44, Pan3, Mapk14, Acer2, Trim41,
Taok1, Junb, Chic2, Dgke, Ufm1, Rnf216, Arhgap11a, Snx16, Sec61g, Lrp12, Rchy1, Dad1, Rbm4, Ankrd9, Isyna1, Lypla1, Fkbp4, Arpp19, Pld6, Ccdc86, Zbed4, Usp47, Kctd2, Midn, Stk11,
Rps6, Rpl36, Nudt5, Fbxo8, Capn7, Pex6, Cnn1, Chd9, Mtmr4, Ube2c, Chchd1, Pfn2, Cdc7, Ift25, Pde3b, Usp6nl, Exosc5, Luzp1, Atf7, Cables1, Epb41l1, Nab2, Hnrnpu, Ppfia1, Ccnd1,
Adipor1, Isy1, Mrps30, Msh3, Mynn, Rrp9, Zcchc7, Gtsf1l, Cct3, Gucy2c, Gins4, Nup54, Sec31a, Plxnc1, Rtf1, Yap1, Erlin2, Gramd4, Pcid2, Slc29a1, Gsto2, Terf2, Tbc1d14, Eif2a, Edem1,
Srd5a3, Dsp, Cd63, Nkx6-2, Ube2n, Arhgdia, Cpsf1, Ddx56, Psma5, Usp44, Jmy, Pole3, Myo1d, Trrap, Slc41a3, Cpap, Oxr1, Tsnax, Trmt61a, Fn1, Nr2f2, Cldn23, Tbpl1, Fut8, Alg13,
Stx6, Mtmr6, Lgr6, Dedd2, Ube2e1, Cuta, Cmc1, Kpna1, Hif3a, Tmem219, Cnpy3, Slc41a2, Gatad2a, Dnaja2, Ppib, Pla2g12a, Mrps6, Map3k9, Use1, Chd5, Tigd2, Rbm18, Ccdc25, Ankrd12, Sdhb,
Eif4a2, Irx5, Eef1g, Hmg20b, Psme4, Slc25a31, Anln, Bcl2l11, Rps6kb2, Magoh, Clk2, Ptpn2, Polg2, Ptdss2, Pde6d, Prkab2, Trim27, Pnpla8, Mcm7, Slc27a1, Pafah1b1, Lnpep, Srrm2, Capzb, Ddx50,
Nxf2, Phrf1, Cand1, Banf2, Map3k7, Mier1, Stub1, Sephs1, Prpf4, Plekhj1, Maoa, Cnnm3, Vamp2, Cln8, Fam98c, Suclg1, Ythdf2, Bach2, Bap1, Magi1, Tatdn2, Relt, Ddx20, Ing3, Rabac1, Siva1,
Baz1b, Il6st, Armc2, Oaz1, Tmed9, Slc25a40, Zfp1, Nusap1, Eif1ad, Ctnnal1, Pdcl3, Cldnd1, Banp, Sufu, Pptc7, Tnks2, Josd1, Gaa, Ptpn11, Dact2, Tubgcp6, Gzf1, Arpc5, Mpv17l2, Kif16b,
Dyrk2, Fkbp3, Ralgps2, Zeb1, Cd300lf, Fsd1l, Zbtb7c, Mapre3, Map2k3, Lpcat3, Tia1, Pla2g10, Kctd7, Zswim4, Dot1l, Xpnpep1, Ppp1cc, Exosc6, Stxbp1, Dhx37, Eif1, Psma1, Klhl15, Prr14, Jak2,
Atg7, Gigyf2, Atf7ip, Rock2, Nudt15, Anxa11, Spata1, Wdr82, Ccdc88a, Sft2d3, Vdr, Rundc1, Ppig, Tuba1b, Wdr77, Pde10a, Irgq, Sdha, Camk1d, Cct8, Fam20b, Vps35, Vps36, Lsm2, Uqcrq,
Nfrkb, Macf1, Klf13, Tsg101, Slc6a6, Ube2d3, Zcchc2, Scamp2, Gemin6, Phf21b, Cdc5l, Gpn3, Pds5a, Rpl8, Snd1, Ppp3cc, Tm9sf1, Mphosph6, Rab21, Prkci, Ube2g1, Rab33b, Ddx3x, Psmb3, Wdtc1,
Mrpl54, Mettl1, Gga3, Fbxo22, Ap3s2, Fbxo24, Gpx4, Slc25a3, Smarcd2, Atf1, Scrt1, Immt, Ube2s, Nr1d1, Chd7, Rpusd2, Eif2ak3, Ppp3cb, Hapln2, Tmed5, Eif4e, Mapre2, Copz1, Cyb5d2, Lrrc59,
Acer3, Alas1, Gnaq, Usp32, Ttc19, Trak1, Clock, Ngrn, Tesk1, Ptpdc1, Crem, Ift54, Rrm2, Pin1, Sdccag8, Mycbp2, Hspa8, Meig1, Ier5, Tinf2, Rasl11b, Brd8, Morn1, Cog6, Mesp2,
Prex1, Erf, Etf1, Slbp, Zbtb40, Parp2, Ptrh1, Dlg1, Rnps1, Snx13, Stk25, Usp53, Fam53b, Ppp1r3f, Dus4l, Cdc25a, Gtf2a2, Dph3, Cul5, Bet1, Rif1, Tbc1d23, Wee1, Acvr2a, Kif2c, Ubl4b,
Elovl2, Cbx7, Vps4a, Dennd5b, Sptlc1, Nrm, Mrpl28, Aamp, Cox6a1, Kcnip1, Mark3, Mllt11, Adat2, Sh3gl3, Mxi1, Arhgap19, Snx27, Mos, Ipo11, Cdc42ep4, Ercc1, Tcf20, Gale, Osbpl11, Srf,
Etaa1, Gldn, Exoc6b, Ankrd37, Per3, Arl4c, Myo9b, Taf1d, Akirin2, Hdac11, Katnal2, Gtf2e2, Atg12, Map3k6, Ubxn4, Pcgf1, Nus1, Cenpv, Rnf40, Per1, Atrnl1, Def6, F2rl1, Arrdc2, Lonp1,
Cks2, Sobp, Hlf, Ptges3, Cdrt4, Cxcl16, Scrib, Gle1, Azi2, Clpx, Itgb3bp, Morn4, Galnt11, Ogfr, Klf10, Cry1, Sel1l, Upf3a, Mms19, Lrrc8c, Cd2bp2, Gng12, Frat1, Prpf4b, Grhl1,
Fkbp7, Hdgf, Acot7, Hltf, Sdad1, Pfn1, Ulk2, Ubn2, Hat1, Dab2, Mon2, Pcbp3, Rfx5, Hspbp1, Lims1, Smarca5, Gsc2, Timcc, Klf5, Gstcd, Ppm1j, Dcaf6, Rps6kc1, Rrp1b, Usp42
